CLNK (Homo sapiens): relations recorded in curated interaction databases

CLNK interacts with ANKRD50 (IntAct/BioGRID) [PMID 25814554]; ARAP3 (BioGRID) [PMID 25814554]; BMX (IntAct/BioGRID) [PMID 25814554]; COQ9 (IntAct/BioGRID) [PMID 25814554]; CRK (IntAct/BioGRID) [PMID 25814554]; CYB561D2 (IntAct/BioGRID) [PMID 25814554]; EGFR (IntAct/BioGRID) [PMID 16273093]; ERBB2 (IntAct/BioGRID) [PMID 16273093]; FAM217A (IntAct/BioGRID) [PMID 25814554]; GLIS3 (IntAct/BioGRID) [PMID 25814554]; GRB2 (IntAct/BioGRID) [PMID 25814554]; GSTCD (IntAct/BioGRID) [PMID 25814554]; LCP2 (HPRD) [PMID 10562326]; NME4 (IntAct/BioGRID) [PMID 25814554]; P4HA2 (IntAct/BioGRID) [PMID 25814554]; PACSIN3 (IntAct/BioGRID) [PMID 25814554]; PIK3R1 (IntAct/BioGRID) [PMID 25814554]; PIK3R3 (IntAct/BioGRID) [PMID 25814554]; PPP1R7 (IntAct/BioGRID) [PMID 25814554]; PTEN (BioGRID) [PMID 30631154]; PTK7 (IntAct/BioGRID) [PMID 25814554]; RASSF1 (IntAct/BioGRID) [PMID 25814554]; RB1 (IntAct/BioGRID) [PMID 25814554]; RPAIN (IntAct/BioGRID) [PMID 25814554]; SFMBT1 (IntAct/BioGRID) [PMID 25814554].
CLNK interacts with SMARCD1 (IntAct/BioGRID) [PMID 25814554]; SOCS6 (IntAct/BioGRID) [PMID 25814554]; STK36 (IntAct/BioGRID) [PMID 25814554]; TXK (IntAct/BioGRID) [PMID 25814554]; WWOX (IntAct/BioGRID) [PMID 25814554].